Gene list: mmu-miR-132-3p
Species: Mus musculus
Database: Enrichr library miRTarBase 2017
Set type: experimentally supported targets of a microRNA
Resource: http://mirtarbase.mbc.nctu.edu.tw/

Genes (30):
- Ado (2-aminoethanethiol dioxygenase)
- Zyg11b (zyg-ll family member B, cell cycle regulator)
- Ep300 (E1A binding protein p300)
- Stambp (STAM binding protein)
- Cdh4 (cadherin 4)
- Btg2 (BTG anti-proliferation factor 2)
- Sox4 (SRY (sex determining region Y)-box 4)
- Paip2 (polyadenylate-binding protein-interacting protein 2)
- Foxo3 (forkhead box O3)
- Tnfsf10 (tumor necrosis factor (ligand) superfamily, member 10)
- Ptbp2 (polypyrimidine tract binding protein 2)
- Arhgap32 (Rho GTPase activating protein 32)
- Arrdc3 (arrestin domain containing 3)
- Sco1 (SCO1 cytochrome c oxidase assembly protein)
- Xrcc2 (X-ray repair complementing 2)
- Elovl7 (ELOVL fatty acid elongase 7)
- Usp54 (ubiquitin specific peptidase 54)
- Mmp9 (matrix metallopeptidase 9)
- Mapt (microtubule-associated protein tau)
- Zfyve1 (zinc finger, FYVE domain containing 1)
- Slc11a2 (solute carrier family 11 (proton-coupled divalent metal ion transporters), member 2)
- Rgs7bp (regulator of G-protein signalling 7 binding protein)
- Rfx4 (regulatory factor X, 4 (influences HLA class II expression))
- Mecp2 (methyl CpG binding protein 2)
- Cdc37l1 (cell division cycle 37-like 1)
- Ache (acetylcholinesterase)
- Kdm5a (lysine demethylase 5A)
- Vmp1 (vacuole membrane protein 1)
- Nr4a2 (nuclear receptor subfamily 4, group A, member 2)
- Rictor (RPTOR independent companion of MTOR, complex 2)
